microRNA set: Rnasel
Species: Mus musculus
Database: miEAA, miRTarBase mature

microRNAs (12):
mmu-miR-329-3p, mmu-miR-362-3p, mmu-miR-466d-5p, mmu-miR-466f-3p, mmu-miR-466i-3p, mmu-miR-466i-5p, mmu-miR-466k, mmu-miR-466l-5p, mmu-miR-466m-3p, mmu-miR-466n-3p, mmu-miR-466o-3p, mmu-miR-574-5p
